GO term: transcription by RNA polymerase II
Species: Dictyostelium discoideum
Database: Gene Ontology annotations
Description: The synthesis of RNA from a DNA template by RNA polymerase II (RNAP II), originating at an RNA polymerase II promoter. Includes transcription of messenger RNA (mRNA) and certain small nuclear RNAs (snRNAs).
Identifier: GO:0006366
Synonyms: transcription from Pol II promoter; transcription from RNA polymerase II promoter
Parent terms: is a DNA-templated transcription
Child terms with annotated genes: transcription initiation at RNA polymerase II promoter (50); transcription elongation by RNA polymerase II (16); termination of RNA polymerase II transcription (11); mRNA transcription by RNA polymerase II (1); snRNA transcription by RNA polymerase II (4)
Aspect: biological process
Evidence codes: IBA biological aspect of ancestor; IC inferred by curator; IEA electronic annotation; IGI genetic interaction; IMP mutant phenotype; ISS sequence or structural similarity

Genes annotated directly (21):
- gtf2b (transcription initiation factor IIB): involved in, ISS
- gtf2f2 (TFIIF subunit): involved in, IEA; ISS
- med11 (hypothetical protein): acts upstream of or within, ISS PMID:18515835
- med15 (hypothetical protein): acts upstream of or within, ISS PMID:18515835
- med16 (hypothetical protein): acts upstream of or within, ISS PMID:18515835
- med18 (hypothetical protein): acts upstream of or within, ISS PMID:18515835
- med19 (hypothetical protein): acts upstream of or within, ISS PMID:18515835
- med20 (hypothetical protein): acts upstream of or within, ISS PMID:18515835
- med28 (hypothetical protein): acts upstream of or within, IC PMID:18515835
- med29 (hypothetical protein): acts upstream of or within, ISS PMID:18515835
- med9 (hypothetical protein): acts upstream of or within, ISS PMID:18515835
- mybE (myb domain-containing protein): acts upstream of or within, IMP PMID:16571632
- repB (transcription factor IIH subunit): acts upstream of or within, ISS PMID:9171087
- repD (transcription factor IIH component): acts upstream of or within, ISS PMID:9171087 | involved in, IBA
- rpb10 (RNA polymerase I core subunit): acts upstream of or within, ISS | involved in, IBA
- rpb11 (RNA polymerase II core subunit): acts upstream of or within, ISS | involved in, IEA; IBA
- rpb3 (RNA polymerase II core subunit): acts upstream of or within, ISS | involved in, IBA
- rpb4 (DNA-directed RNA polymerase II subunit 4): involved in, IGI with UniProtKB:P20433 PMID:18992223; ISS
- rpb5 (RNA polymerase I core subunit): acts upstream of or within, ISS | involved in, IBA
- rpb7 (DNA-directed RNA polymerase II subunit 7): involved in, IGI with UniProtKB:P34087 PMID:14704357
- taf13 (TFIID subunit): involved in, IEA; IBA

Genes annotated directly: involved in, IBA (5):
gtf2h1, drap1, rpb6, gtf2h5, DDB_G0285493

Genes annotated directly: acts upstream of or within, ISS (10):
- ctr9 (RNA polymerase II complex component)
- gtf2h2 (TFIIH subunit)
- gtf2h4 (TFIIH subunit)
- ino80 (CHR group protein)
- rpb12 (RNA polymerase I core subunit)
- rpb2 (RNA polymerase II core subunit)
- rpb8 (RNA polymerase I core subunit)
- rpb9 (RNA polymerase II core subunit)
- taf5 (TFIID subunit)
- tbpA (TATA-binding protein)

Genes annotated directly: involved in, IEA (7):
- spt6 (SH2 domain-containing protein)
- taf1 (HAF group protein)
- DDB_G0279179 (hypothetical protein)
- taf2 (TFIID subunit)
- rpb1 (RNA polymerase II core subunit)
- DDB_G0280209 (hypothetical protein)
- DDB_G0286613 (14-3-3 family protein)

Further genes annotated to more specific terms (62):
- ints9 (integrator complex subunit 9)
- DDB_G0268914 (hypothetical protein)
- spt4 (transcription initiation factor Spt4)
- gtf2e2 (transcription initiation factor IIE subunit beta)
- DDB_G0271754 (hypothetical protein)
- DDB_G0274687 (hypothetical protein)
- leo1 (RNA polymerase II complex component)
- cdk7 (CDK family protein kinase)
- wdr5 (WD40 repeat-containing protein)
- DDB_G0269992 (hypothetical protein)
- DDB_G0272871 (hypothetical protein)
- ints4 (HEAT repeat-containing protein)
- mnat1 (CDK-activating kinase assembly factor MAT1)
- ints2 (integrator complex subunit 2)
- med27 (hypothetical protein)
- ints1 (integrator complex subunit 1)
- cycH (hypothetical protein)
- gtf2e1-2 (transcription factor IIE)
- DDB_G0281521 (AAA ATPase domain-containing protein)
- DDB_G0274399 (DNA2/NAM7 helicase family protein)
- ints11 (RNA-metabolising metallo-beta-lactamase domain-containing protein)
- DDB_G0268660 (DNA2/NAM7 helicase family protein)
- DDB_G0277685 (hypothetical protein)
- taf6 (TATA-binding protein-associated-factor)
- DDB_G0285635 (hypothetical protein)
- gtf2h3 (general transcription factor IIH, polypeptide 3)
- pcf11 (ENTH domain-containing protein)
- dr1 (hypothetical protein)
- DDB_G0289573 (hypothetical protein)
- DDB_G0289529 (hypothetical protein)
- DDB_G0268924 (hypothetical protein)
- DDB_G0268982 (hypothetical protein)
- taf7 (TFIID subunit)
- adrm1-1 (adhesion regulating molecule family protein)
- ints6 (initiation factor eIF-4 gamma middle domain-containing protein)
- ints7 (armadillo-like helical domain-containing protein)
- paf1 (RNA polymerase II-associated factor 1)
- DDB_G0280913 (hypothetical protein)
- elof1 (elongation factor 1)
- DDB_G0284241 (proteasome component region PCI domain-containing protein)
- ints3 (integrator complex subunit 3)
- set1 (SET domain-containing protein)
- tcea1 (RNA polymerase II elongation factor)
- gtf2f1 (transcription initiation factor IIF subunit alpha)
- gtf2e1-1 (transcription factor IIE)
- mybL (hypothetical protein)
- cdc73 (RNA polymerase II complex component)
- DDB_G0285243 (hypothetical protein)
- gtf2a1 (transcription factor IIA, large chain)
- DDB_G0280285 (hypothetical protein)
- taf9 (TFIID subunit)
- taf12 (TFIID subunit)
- taf11 (TFIID subunit)
- spt5 (transcription initiation factor Spt5)
- gtf2a2 (transcription factor IIA, small chain)
- adrm1-2 (adhesion regulating molecule family protein)
- DDB_G0293830 (hypothetical protein)
- spt16 (FACT complex subunit SPT16)
- DDB_G0269460 (hypothetical protein)
- DDB_G0268662 (DNA2/NAM7 helicase family protein)
- DDB_G0278945 (hypothetical protein)
- DDB_G0279251 (RmlC-like cupin family protein)
